microRNA set: proteoglycan biosynthetic process (GO:0030166)
Species: Rattus norvegicus
Database: miEAA, GO Annotations indirect mature

microRNAs (5):
- rno-miR-99a-5p
- rno-miR-206-3p
- rno-miR-494-3p
- rno-miR-320-3p
- rno-miR-1-3p
